cell adhesion mediated by integrin (GO:0033627)
Rattus norvegicus, miEAA, GO Annotations indirect mature

microRNAs (3):
- rno-miR-124-3p
- rno-miR-29b-3p
- rno-miR-221-5p
